Disease: male reproductive system disease
Species: Homo sapiens
Database: Alliance of Genome Resources disease annotations
Description: A reproductive system disease that affects male reproductive organs.
Identifier: DOID:48
Synonyms: male genital disease; male genital diseases
Parent terms: is a reproductive system disease; is a Male Urogenital Diseases
Child terms with annotated genes: epididymis disease (3); spermatic cord torsion (2); male infertility (191); varicocele (10); penile disease (58); sexual dysfunction (43); testicular disease (99); prostate disease (423); infertility (211); Male Genital Neoplasms (399); Sexually Transmitted Diseases (119)
Further genes annotated only to more specific terms: 829
Evidence codes: IEP expression pattern

Associated genes (1):
- WT1 (WT1 transcription factor): marker, IEP PMID:19543245
